PFOCR Pathways 2023
Organism: Homo sapiens
Source: Enrichr
Each entry lists genes read from a pathway figure of a published paper.

## PMC4453439 F1
Genes: PTEN, PAX7, IGF2, FGFR4, PAX3, IGF1R, FOXO1

## PMC2665873 F1
Genes: FAS, FAT1, FAT2, FAT3, FAT4

## PMC4453536 F8
Genes: CD59B, IRAK2, CFH, TRAF6, CD59, CD46, CD55, CD55B

## PMC4454159 F1
Genes: ABR, GLS2, NNT, MAL, CIT

## PMC4454159 F2
Genes: GLS2, LDHA, MTHFD2, MAL, SHMT2, GLA, PHGDH, CIT

## PMC4454471 F3
Genes: PCNA, POLB, FEN1, WRN, MLH1, EXO1, MSH3

## PMC4456143 F2
Genes: GSK3B, APC, WIF1, LRP6, LRP5, SOST

## PMC4458429 F2
Genes: CRKL, SRC, PXN, SYK, NEDD9, MTOR

## PMC4459531 F1
Genes: MLH1, APC, CDKN2A, TP53, BRAF, KRAS

## PMC4460146 F10
Genes: CUL1, SAG, KRAS, ERBIN, SKP1

## PMC4460810 F1
Genes: MMP7, APC, MYC, AXIN2, CD44

## PMC4461826 F1
Genes: RAD51, BLM, XRCC4, ATM, LIG4, BRCA1, PALB2, ATR

## PMC4461888 F1
Genes: ATF2, HDAC4, MEF2C, BDNF, CCN2, RUNX2

## PMC4810800 F2
Genes: SMAD3, SMAD2, SMAD5, SMAD4, SMAD1, SMAD7, BMP7

## PMC4461888 F3
Genes: STAT1, MAPKAPK2, TRAF6, MITF, NFATC1, TRAF2, NOX1

## PMC4677908 F6
Genes: GSN, PC, PCX, RPE, ASNS, TYR, TKT

## PMC6636231 F2
Genes: OSCAR, SIRPB1C, SIRPB1B, SIRPB1A, RGS10, NFATC1, RGS12, SIRPB1

## PMC4464175 F5
Genes: PSD, DGKB, DGKA, PGP, LTA, LPP, LPA

## PMC4464465 F4
Genes: TRADD, BAX, FADD, TNF, TRAF2

## PMC4464690 F3
Genes: PTH, LRP6, LRP5, DKK1, MSC

## PMC4464753 F7
Genes: IL1B, IRS1, BDNF, APOE, IGF1, TNF, IGF2, IGF1R

## PMC4465084 F1
Genes: H2-T23, APC, MILL2, TNF, MICA, H2-T-PS, MICB, HLA-E

## PMC4361250 F4
Genes: SMO, SUFU, PTCH1, GLI2, GLI3

## PMC4465296 F3
Genes: SMAD3, SMAD2, SHH, SMAD4, TGFBR1, TGFBR2

## PMC4466442 F2
Genes: BCR, CYLD, BCL10, RELB, MALT1

## PMC6929101 F2
Genes: TGFB1, CXCL8, CXCR2, IFNG, VEGFC, CXCL1, VEGFA, NECTIN3

## PMC4467383 F4
Genes: BRDT, BRD4, BRD3, CDK6, PAF1

## PMC2832675 F1
Genes: CASP8, XIAP, BCL2, BAX, CASP3, FADD, TNF

## PMC4467754 F14
Genes: HLF, EGR1, ATF1, MYB, PAX8, STAT3, PAX5, ATF1-PS

## PMC4467862 F3
Genes: GDF11, SMAD4, ERFE, SMAD7, BMP6

## PMC4469326 F4
Genes: EPO, IL6, PIM1, STAM, CBL

## PMC6918121 F1
Genes: TSG101, CD63, CD82, CD9, CD81

## PMC4470732 F1
Genes: GALNT3, FURIN, FAM20C, DMP1, FGF23, PHEX

## PMC4471797 F1
Genes: BCL9, GSK3B, APC, WIF1, CDH1

## PMC4472234 F4
Genes: KIT, RPE, PGC, TYR, PTS, CS

## PMC4473797 F1
Genes: MYD88, IRF3, IRAK1, IRAK4, IRF7, CD14

## PMC4474305 F9
Genes: MAVS, TBK1, IRF3, BAX, TRAF3

## PMC5955428 F2
Genes: MOS, EGF, MPI, BDNF, GRB2

## PMC4475396 F1
Genes: APC, POLN, CDH1, RIF1, BRCA1, CDC20, MAD2L2

## PMC4478296 F2
Genes: KIT, MET, GRB2, MTOR, EGFR

